OVCAR-3
Homo sapiens, Harmonizome dataset COSMIC Cell Line Gene CNV Profiles

Set type: cell line
Association: gene-cell line associations by copy number variation of gene across cell lines
Measurement: copy number variation by microarray

High copy number (152):
MIR1283-2, MIR516A2, MIR371B, MIR519A1, MIR519A2, MIR498, NLRP12, CACNG8, CACNG6, CACNG7, MIR518A1, TSEN34, MIR520C, MIR520A, MBOAT7, MIR1283-1, MIR521-1, MIR521-2, TTYH1, MIR519D, MIR526B, MIR526A2, MIR526A1, MIR517A, MIR517B,
MIR517C, MIR518E, MIR518B, MIR518C, MIR520B, NDUFA3, LILRB2, LILRB3, MIR516A1, MIR524, MIR527, MIR520H, MIR520F, MIR520E, LOC284379, MIR518F, TMC4, MIR518D, LILRB5, DPRX, LENG9, LENG1, CNOT3, MIR520D, MIR520G,
VSTM1, CDC42EP5, MIR515-1, MIR525, MIR522, MIR512-2, MIR1323, MIR935, RPS9, MIR4752, TARM1, LENG8, MIR523, ZNF331, PRKCG, MIR516B2, LILRA3, TFPT, LILRA4, MIR519E, MIR373, MIR372, LAIR1, PRPF31, MIR518A2,
MIR519B, MIR519C, OSCAR, MYADM, MIR516B1, LILRA5, CAPN5, ACER3, OMP, B3GNT6, TSKU, MYO7A, GDPD4, PAK1, NDUFC2, NDUFC2-KCTD14, KCTD21, BLVRB, USP35, KCTD14, ALG8, THRSP, PLD3, AAMDC, C19orf47,
PRX, RSF1, CLNS1A, GAB2, AQP11, MIR641, HIPK4, SERTAD1, SERTAD3, CCNP, MAP3K10, TTC9B, LRFN1, AKT2, IFNL1, GMFG, ZNF780A, ZNF780B, DLL3, SAMD4B, SELENOV, LGALS13, PAF1, LEUTX, SUPT5H,
TIMM50, EID2, PSMC4, MED29, ZNF546, EID2B, ZFP36, FBL, FCGBP, PLEKHG2, RPS16, MIR4530, DYRK1B, LGALS16, LGALS14, LGALS17A, CLC, LOC100129935, POP4, PLEKHF1, C19orf12, LOC284395, VSTM2B, CCNE1, URI1,
LILRA6, INTS4

Low copy number (3):
- LINC00290 (long independently transcribed non-coding RNA 290)
- TUSC7 (tumor suppressor candidate 7)
- LSAMP (limbic system associated membrane protein)
